# diaphyseal medullary stenosis with malignant fibrous histiocytoma

Organism: Drosophila melanogaster
Source: Alliance of Genome Resources disease annotations
Evidence codes: IEA electronic annotation

An osteochondrodysplasia that is characterized by pathologic fractures due to abnormal cortical growth and diaphyseal medullary stenosis and that has material basis in heterozygous mutation in the MTAP gene on chromosome 9p21.

Associated genes (2):
- CG31115 (uncharacterized protein): implicated via orthology, IEA based on MTAP (Hsa)
- Mtap (Methylthioadenosine phosphorylase): implicated via orthology, IEA based on MTAP (Hsa)

Identifier: DOID:0080664
Synonyms: BDMF; bone dysplasia-medullary fibrosarcoma syndrome; bone dysplasia with malignant fibrous histiocytoma; bone dysplasia with medullary fibrosarcoma; diaphyseal medullary stenosis-bone malignancy syndrome; diaphyseal medullary stenosis-malignant fibrous histiocytoma syndrome
Parent terms: is a autosomal dominant disease; is a limb-girdle muscular dystrophy; is a osteochondrodysplasia; is a fibrous histiocytoma; is a Hereditary Neoplastic Syndromes
